Corpus_striatum
Homo sapiens, Enrichr library Jensen TISSUES

Set type: genes or proteins expressed in a tissue or cell type
Resource: http://tissues.jensenlab.org/

Genes (13):
BTF3, CA4, DLGAP3, DLST, GCDH, GPR88, GYPE, PDE10A, PNKD, PTPN5, RASD2, RGS9, SLITRK5
